Transcription factor: TGIF2LY (TGFB induced factor homeobox 2 like Y-linked)
Species: Homo sapiens
Database: ChEA3 tissue library, brain
Content: genes co-expressed with the factor in samples of this tissue

Co-expressed genes (300):
RPL26P3, RPS15AP32, TMPRSS11F, ZNF45, RP11-95J11.1, IFNK, RP11-798K23.5, RP13-582O9.6, RP11-304C12.4, RP11-1023L17.2, ZNF300P1, TMPRSS11A, PPP2R1B, RBM17P4, MED6P1, CTR9, RPL7P49, RP11-536C10.12, BNIP3P16, AKR1B1P7, SPAG11B, GGTLC2, ZNF397, AC003989.3, RP11-823P9.3,
TSNAX-DISC1, LLNLF-191C12.1, NR2E3, SCPEP1, TAS2R12P, LDHAP1, POLR3C, ATP2C2, CREB3L4, RP11-864G5.8, IGKV1OR2-11, IGKV1OR2-9, RP1-81D8.6, RP11-485B17.3, GU182338.2, CH17-60O17.6, KRTAP9-10P, KRT18P53, CH17-60O17.4, RP11-373F14.1, IGLV3-30, AC005042.1, AC006499.9, AC008622.1, AC010518.2,
AC011380.1, AC012363.1, AC016734.1, AC022210.1, AC026449.1, AC055866.1, AC063956.1, AC063956.2, AC069499.1, AC073130.2, AC098784.1, AC104581.1, AC105009.1, AL135842.1, AL138751.1, AL158839.1, AL162426.1, AL356135.1, AP001888.1, CH17-184J24.5, CR759815.1, CR847794.1, CT476828.15, CT476828.7, CT476828.8,
GU182339.12, GU182339.6, GU182343.5, GU182347.12, GU182352.6, GU182354.3, GU182354.5, GU182358.3, IGHD1-1, IGHD1-14, IGHD1-20, IGHD1-26, IGHD1-7, IGHD1OR15-1A, IGHD1OR15-1B, IGHD2-15, IGHD2-2, IGHD2-21, IGHD2-8, IGHD3-16, IGHD3-22, IGHD3-3, IGHD3-9, IGHD4-11, IGHD4-17,
IGHD4-23, IGHD4-4, IGHD4OR15-4A, IGHD4OR15-4B, IGHD5-12, IGHD5-18, IGHD5-24, IGHD5-5, IGHD5OR15-5A, IGHD5OR15-5B, IGHD6-13, IGHD6-19, IGHD6-25, IGHD6-6, IGHD7-27, IGHVIII-22-2, MICG, NMTRS-TGA3-1, RP1-66C13.2, RP11-145M9.2, RP11-157B13.10, RP11-324E6.8, RP11-467N20.8, RP4-655C5.7, RP6-166C19.18,
RP6-166C19.23, TEX28P1, TEX28P2, TRBD1, TRDD1, TRDD2, TRDD3, USP9YP24, VN1R105P, WI2-1043J20.1, XXBAC-BCX105G6.11, ZNF736P12Y, GU182353.5, GU182355.5, IGHJ1P, IGHD2OR15-2A, IGHD2OR15-2B, RP11-1437A8.2, GU182360.3, ELOCP12, ELOCP6, RP11-395E19.5, RP11-586K12.7, AL049872.1, AC018902.1,
RP11-564H18.1, TSPY16P, AC007322.5, REXO1L9P, CH17-184J24.3, CH17-184J24.4, CH17-220P3.1, CH17-220P3.2, CH17-220P3.3, RP11-453N3.7, RP5-1021I20.7, TSPY18P, TSPY19P, RP11-429G17.2, TRBJ2-1, MTND1P1, CTD-3216D2.4, IGKV2-36, RP11-651H2.1, TSPY21P, RP11-468N14.3, ELOCP35, IGKV2-4, RP11-434J24.3, IGHVII-67-1,
RP11-552E4.4, RP11-163I18.2, IGLJ4, RP6-166C19.17, RP6-166C19.20, IGHVIII-26-1, AC009121.1, RP11-147B8.3, CDY2B, IGHV3-65, IGHV1-14, IGHVIII-67-3, RP11-790L1.3, IGKV2D-36, LL22NC03-102D1.16, ZYXP1, AC010518.3, HSFY7P, HSFY8P, RP11-736K12.1, AC078974.2, LCE3B, MTND2P3, RP11-373F14.2, RP11-56L13.6,
IGHVII-65-1, IGHJ2P, RP11-443C10.3, ZNF736P4Y, RP11-390C19.1, RP11-726G23.6, RP1-43O17.2, IGKV1D-32, RPL37P21, RP11-467N20.11, IGHV1OR16-2, RP1-300I2.3, RP11-417P24.1, RAB9AP1, RAB9AP3, RPL7AP13, CT47A6, RP11-726G23.3, RP11-413N13.1, HSFY6P, IGHV1-68, RFPL4AP7, RP11-303G3.10, CT47A10, CT47A2,
CT47A3, CT47A4, CT47A5, CT47A8, CT47A9, RP11-27G13.5, CTD-2526L21.2, AC010655.1, RP5-1004I9.2, RP11-378N18.1, IGKV3D-31, AC009892.5, IGHJ3P, MTND3P20, ELOCP13, RP11-160K17.1, AC006445.1, RP3-433G13.1, RP1-249C1.1, RP11-432M8.4, CTHRC1P1, RP5-1193P9.2, RP11-366N18.5, IGLV3-17, PLCE1P1,
RP11-408E5.8, RP11-448N11.3, RP13-77O11.12, RP11-32B5.4, DUX4L1, DUX4L2, DUX4L3, DUX4L5, DUX4L6, IGKV2-18, KRTAP9-11P, RP11-75A5.1, AC007967.2, PRR20FP, MTND3P24, RP11-539E17.3, RP11-313I2.8, RP11-380N8.6, RCC2P2, DASS-397D15.5, SPRR2C, RP4-655L22.5, IGKV3-31, GS1-388B5.8, RP3-380C13.2,
AF196972.10, DAZ3, IGHD3OR15-3A, IGHD3OR15-3B, RP11-483E23.5, IGHV3-54, AC015818.6, LINC03052, RP11-473E1.1, GU182357.5, RP11-468N14.8, RP11-510N19.3, IGHD3-10, HPRT1P3, AC006335.10, RP11-31A23.1, H2ACP1, RP4-608O15.3, CTD-2054H24.1, AC003958.6, IGHV1OR16-4, IGHVIII-67-2, RPS29P28, PHKG1P4, ELOCP10
